GO term: condensin complex
Species: Homo sapiens
Database: Gene Ontology annotations
Description: A multisubunit protein complex that plays a central role in chromosome condensation in meiosis and mitosis.
Identifier: GO:0000796
Parent terms: is a protein-containing complex; part of chromosome
Aspect: cellular component
Evidence codes: IBA biological aspect of ancestor; IDA direct assay; IEA electronic annotation; NAS non-traceable author statement; TAS traceable author statement

Genes annotated directly (8):
- NCAPH2 (non-SMC condensin II complex subunit H2): part of, NAS PMID:17268547; IBA
- NCAPH (non-SMC condensin I complex subunit H): part of, IDA PMID:11136719; NAS PMID:17268547; IEA; IBA
- NCAPD3 (non-SMC condensin II complex subunit D3): part of, IDA PMID:14532007; NAS PMID:17268547; IEA; IBA
- SMC4 (structural maintenance of chromosomes 4): part of, IDA PMID:11136719; TAS PMID:11850403; NAS PMID:17268547; IDA PMID:9789013; 2 more
- SMC2 (structural maintenance of chromosomes 2): part of, IDA PMID:10958694; IDA PMID:11136719; NAS PMID:17268547; IDA PMID:9789013; 2 more
- NCAPG2 (non-SMC condensin II complex subunit G2): part of, NAS PMID:17268547; IBA; IEA
- NCAPG (non-SMC condensin I complex subunit G): part of, IDA PMID:11136719; NAS PMID:17268547; IEA; IBA
- NCAPD2 (non-SMC condensin I complex subunit D2): part of, NAS PMID:10958694; IDA PMID:11136719; IDA PMID:12138188; NAS PMID:17268547; 2 more
